Disease: COFS syndrome
Species: Homo sapiens
Database: Orphanet rare diseases and associated genes
Description: Cerebrooculofacioskeletal (COFS) syndrome is a rare genetic disorder, belonging to a family of diseases of DNA repair, characterized by a severe sensorineural involvement.
Identifier: ORPHA:1466
Parent terms: is a Syndromic microphthalmia-anophthalmia-coloboma; is a Cockayne syndrome; is a Dentocutaneous disease with cataract

Associated genes (4):
- ERCC1 (ERCC excision repair 1, endonuclease non-catalytic subunit): disease-causing germline mutation(s), PMID:17273966
- ERCC2 (ERCC excision repair 2, TFIIH core complex helicase subunit): disease-causing germline mutation(s), PMID:11443545
- ERCC5 (ERCC excision repair 5, endonuclease): disease-causing germline mutation(s), PMID:24700531
- ERCC6 (ERCC excision repair 6, chromatin remodeling factor): disease-causing germline mutation(s), PMID:20301516
